Su_var_2-HP2
Drosophila melanogaster, ChIP-Atlas target genes

Method: ChIP-seq peaks within 1 kb of the transcription start site, averaged over public experiments; at most 1,000 genes are listed

Genes ranked by mean peak score (1000):
ORY CG7156 14-3-3epsilon tio hoip Pka-C1 Tsp42Ee Tsp42Ed lap CG10055 cno Drgx Ca-beta Pits Cdc14 alt CG7655 CG6073 CG34130 gek enok Tpst CG46311 mRpL13 CG10602
en cic Sema1a Ranbp16 Lk6 Rbp1-like Mpcp2 CG43246 PAN2 AIMP1 E(Pc) spg Apc hth Unc-76 CG16903 abs CG14641 eEF1alpha1 ERp60 UQCR-Q tefu Hsc70-4 Ssk jumu
Snoo CG7231 RpL37A Prosalpha6 Npc1a lace vir Ice1 fwd msn RpL8 Jupiter CG14710 HmgZ CG42446 CG17931 Taf1 ClpP CtsL4 Galphai bun Frl CG13484 pie Wdfy2
mthl15 me31B spidey dpr14 glec mle Src42A CG10011 ro T48 MED19 CG7430 Socs36E CG17681 Rsf1 REPTOR-BP trx RpL30 hrm CG1344 CG3651 Rim2 Gyf CG9988 FBXO11
Ziz Obp28a l(3)80Fg pelo Hrb87F B52 for TP53INP CG15019 mRpL3 Graf RpL3 CG6693 CG31637 Hexim Syx1A Tlk Rala Phf7 CG9577 Sfp26Ad Gpdh1 CG18011 drongo mfrn
Sgt Gp93 BicD yrt CG33096 CG33095 Sos CG16888 woc TfIIB Bug22 CG34355 CG5056 Khc-73 CG11360 RpS23 nudC CG9674 COX7AL2 CG10874 eas Hr39 CG31626 cib Sxl
Rtnl1 RhoGEF3 CG32264 Dronc CG6685 CG40045 cindr vas solo TfIIS ana3 CG8839 Ire1 Mrm2 Sirup CG7227 tsr sei retm frj pll TfIIA-L pnut CG13784 CG9171
ppk29 eEF5 CG9853 CG14647 CG42340 CG3918 CG6621 Gprk1 arr omd flfl da CG12054 srl shep sigmar l(2)dtl Meltrin RhoU Naxe dom CG30394 ush Nubpl Nedd4
Edc3 ATPsynC RpS17 MTF-1 CG42748 Tim17b ND-49 Ephrin DIP1 Tsp96F SppL Dis3 Rrp5 Cals Arf4 step Tom20 Rbfox1 Gabat CG1416 RhoGAP71E CG7656 Con hid RpS11
CG17746 vlc Cks30A Tfb5 CG31917 CG13398 Akap200 CG7879 Tmep schlank Spt6 mthl1 SNRPG opa BTBD9 Atg8a SP2353 PIP4K PNPase Gprk2 Ero1L ND-20 Sry-delta mRpS10 CG34316
Art3 Syt4 Gld Map205 Ref1 Dpck Dyrk3 Cadps tmod RpS4 cos Men-b Dhx15 CG6051 Hipk tamo Zfrp8 RabX4 Mitf Sema1b HPS4 promL CycK pho CG17883
CG9776 CG14645 ast S PlexB Cbl cpx Sulf1 HBS1 CG12025 CG34250 SCaMC CG5676 Boot atms CG44088 ova eEF1delta tho2 mub RNASEK MSBP CG15916 Cypl rgr
Lnpk bug Diap2 SmD1 Ptp69D gpp Dmtn CG6966 Pgant2 CG13917 bol Dhpr Klp98A CG7518 CG44194 CG17327 Fgop2 Usp47 DnaJ-1 alpha-Cat Mmp2 CG6479 l(3)80Fj e(y)3 Rcd-1
ctrip Hus1-like Gmppb 4E-T Wee1 shot CG17698 bbc Tango1 CG31635 pbl CG8281 CG3655 Itgbn CG42238 sktl CG17683 Zip102B Rnf11 Tm1 CG31223 Adss Smyd4-4 SkpB mRpS26
l(2)05714 CG14043 CG13698 CG8516 ftz-f1 RpS3A sima CG12093 Atg2 Cul2 SelT CG8155 Arf6 CG15385 CG12547 CG43711 Rheb CG2931 N CG46302 CG40439 cn CanB2 MED26 CaMKI
CG2059 CG1677 ND-MLRQ Plod Baldspot CG32473 NUCB1 Larp4B lawc Trf2 SKIP RpL23 CG13531 CycY AP-1gamma Eip63E CG4707 CG42361 CG42360 CG42561 RFeSP Jasper CG15528 CaMKII PolQ
Rad23 nuf Rpn1 RpS27A Ip259 eIF2Bepsilon Ocrl Uev1A PCB Membrin lgs Gad1 CG14989 Abd-B Lrp4 CycD RpL5 CG17490 Sin3A Amph CG40191 SREBP Gyc76C CG42637 mbc
Nup98-96 yki Gpat4 apolpp Zyx spirit Sirt1 DnaJ-H CG12065 Usp15-31 gw Clamp Haspin CtBP CG8031 UQCR-C2 lbk CG10731 ABCD wnd scramb2 Sk2 PDCD-5 MED10 Hsc20
ifc CG10376 CG10343 Ugt316A1 Sfxn2 alpha-Man-IIb Nup93-1 Clic PMCA Hcf CG40228 CG9281 CG15601 dpr4 CG11398 Arl4 dmpd CG14024 CG12084 CG17721 Arfip CdGAPr CG10466 JMJD7 CG10738
anchor Vps60 neur hyx smg CG5087 anne CG33217 Nipped-B Dbp80 car Grip84 CG3548 ATPsynF Stim CG8924 NHP2 egl CG13560 Pex16 Pex14 Eaf CG8230 RpL21 RpL38
Nuf2 CG13551 Crk trbd dmt CG5969 CG32428 nonA Klp31E CG5355 myo ey TfIIEalpha CG7110 CG10859 mRpS5 simj swa Marf WDR79 CG10694 tzn Rab5 Hydr2 CG3698
Axud1 Not1 Nt5c Usp14 CG4972 Spf30 mRpL52 CG12107 Slmap Arpc4 Pect CG16972 CG41099 CG7239 CG14005 trv Xrcc2 Pgant7 colt HINT1 kdn porin SmydA-3 MED4 CG2604
CG14664 mim CheB42c isoQC CG4364 Yeti Kif3C CG32017 Lmpt CG44247 CG30423 vls bwa mRpS7 Cdk1 dlt alpha-Spec Cdc37 Mical CG3909 mars drk Surf6 RhoGAP92B pum
Cdk12 ttm50 CG2712 CG5886 CG14545 Sce CG31441 cmet cana qtc Zip88E CG14864 Syn CG12814 kkv CG1172 Vps11 Liprin-gamma PAN3 CG32486 Cyp1 Sema2a Rop Ras64B fl(2)d
CG13339 Drat Cyt-b5 put His4r CG10395 eIF3l Nrx-IV CG10417 rhea oaf Slh stau Spn55B ena CG43732 CG42613 RpL15 Lamp1 CG46301 Grip71 Faf2 wcy CG4949 CG17715
eIF4B atl TAF1B Syx18 Invadolysin CG9801 Nasp Iswi CG33672 Mvk Spf45 eIF4G2 CG33111 zip uzip Sf3b3 CG42553 aru Os-C CD98hc Rip11 Nup35 IntS3 RpL22 Tsf2
Pmm2 CG34242 Mgat1 CG43308 Not3 brv3 Pi4KIIIalpha CG6833 rdx mei-41 Kdm5 Tsp26A TH1 drpr Ipp Gint3 CG42306 Taf12 Ho CG9018 ACXD Ran Lint-1 CG5065 Smox
crb CG5715 Gug CG6983 Hydr1 CG18659 Cad87A CG31211 Pglym78 Set8 CG11882 14-3-3zeta CG6937 CG33107 Elp5 CG1275 Ih DCTN5-p25 p120ctn Sgf29 RpL29 Myo31DF CG6094 BckdhB CG33523
dpr19 CG33303 Dap160 pths muc Crtc CG15739 BORCS5 CG6999 CCT2 CG9992 CG4239 mRpS21 Sec31 Droj2 unc-13 Swip-1 EMC5 roq Boh2 dgt1 MtnA CG8500 gprs Alk
CG31998 CG14669 Taf3 Sin1 CG33941 CG17385 PlexA RpS12 Adk2 stx ras CG41128 kri S6k Sap130 Atg1 Slip1 CG46466 wap Usp2 Svil RpL14 Nelf-E kek6 klar
BORCS6 mei-S332 Vrp1 CG12567 Slik Rpn8 ND-B17 Mtr4 mldr Rpt4 pcs tay Snx27 Unc-115a Ets97D RpL10 Doa kune Spt CG8243 CG9875 CG3500 Mcr Bsg Nmdmc
Mst85C S6KL CG6961 smash r-l dmrt93B sif CG5708 CG9356 CG8135 BBIP1 Tis11 CG32944 MED21 RpL39 Rap2l Ulp1 lark eco RpL11 mRpL55 cdi ATPsynD mts Rack1
Cerk CkIIalpha Drak ebd1 scrib Cyt-c-p Klp10A CDK2AP1 RpS30 Ufd4 Hs3st-A Spn siz CG10581 CG3529 Lac gus RpS26 CG14074 dia Rhau eEF1beta Psi CG6040 ClC-b
CG3408 CG17486 RasGAP1 Rab30 Caper cta CG11788 CG10444 CG41378 CG9338 Septin1 CG33203 eIF4G1 crc Mondo Ank spoon cyr CG8180 CG2116 TSG101 Su(var)2-10 mtd MFS17 TBPH
GC1 CG12213 Glo1 LRR Coq9 CG30496 Med CycG Bre1 awd H CG5846 CG4658 Ntan1 CG3107 Prosbeta3 Iru Khc CG33017 CG10465 Asator vtd pan insc Tnks
RASSF8 agt Cdc27 Orc5 Arpc1 Set1 CG42240 CG33144 Maf1 TppII ND-MWFE Pex3 CG32147 dpr5 CG12581 ND-B15 CG10151 Fib CG34277 CG31542 CG3085 RhoGDI CG8004 Noa36 Hrb98DE
mip120 Myc CG5273 rl babo Tom7 unc-5 Sdc betaTub56D Set2 CG1998 Atxn7 Rm62 Ctl1 mGluR Rrp42 Prosbeta1 Ten-a ppk5 Mkrn1 plum MAN1 Chi CG8093 CG11808
Fis1 Ae2 gnu Tim23 gcl CG14767 CG7728 CG6664 baf SmF CG7367 l(2)gl WASp CG9815 Nipped-A dx RpL7A Su(Tpl) Prp3 Mi-2 Glys mthl7 Uxs Nnf1a HnRNP-K
Ptp36E ND-AGGG Pfrx CG7744 Klc CG17816 CG10984 ArgRS-m kuk csw Keap1 CG6607 Tfb1 UQCR-6.4 Rab4 CG42239 Atg13 syd Srp9 SCAR ATPsynG clu CG8441 sli Cnx99A
sta inc pav zpg Rexo5 Tbc1d8-9 CG32436 Rac1 Acat2 RpS15Aa CG15747 HP5 Evi5 sgl Acsl msps fra Fim cdm Parp1 His3.3B Sara scyl Ubc10 NiPp1
